Organism: Homo sapiens
Source: Harmonizome dataset HMDB Metabolites of Enzymes
Set type: metabolite
Association: protein-metabolite associations by manual literature curation
Measurement: association by literature curation

Genes (34):
- APOA1 (apolipoprotein A1)
- APOA4 (apolipoprotein A4)
- APOA5 (apolipoprotein A5)
- APOB (apolipoprotein B)
- APOC3 (apolipoprotein C3)
- APOE (apolipoprotein E)
- CD36 (CD36 molecule (CD36 blood group))
- CEL (carboxyl ester lipase)
- CES1 (carboxylesterase 1)
- CETP (cholesteryl ester transfer protein)
- CPT1A (carnitine palmitoyltransferase 1A)
- CPT1B (carnitine palmitoyltransferase 1B)
- CPT2 (carnitine palmitoyltransferase 2)
- DGAT1 (diacylglycerol O-acyltransferase 1)
- DGAT2 (diacylglycerol O-acyltransferase 2)
- LIPA (lipase A, lysosomal acid type)
- LIPC (lipase C, hepatic type)
- LIPE (lipase E, hormone sensitive type)
- LIPF (lipase F, gastric type)
- LIPG (lipase G, endothelial type)
- LPL (lipoprotein lipase)
- MGLL (monoglyceride lipase)
- MOGAT1 (monoacylglycerol O-acyltransferase 1)
- MOGAT2 (monoacylglycerol O-acyltransferase 2)
- MOGAT3 (monoacylglycerol O-acyltransferase 3)
- MTTP (microsomal triglyceride transfer protein)
- P4HB (prolyl 4-hydroxylase subunit beta)
- PLB1 (phospholipase B1)
- PNLIP (pancreatic lipase)
- PNLIPRP1 (pancreatic lipase related protein 1)
- PNLIPRP2 (pancreatic lipase related protein 2 (gene/pseudogene))
- PNPLA3 (patatin like domain 3, 1-acylglycerol-3-phosphate O-acyltransferase)
- PNPLA4 (patatin like domain 4, phospholipase and triacylglycerol lipase)
- SLC27A1 (solute carrier family 27 member 1)

Gene list: TG(22:1(13Z)/24:0/22:6(4Z,7Z,10Z,13Z,16Z,19Z))
Link: http://www.hmdb.ca/metabolites/HMDB51525
